# histone lysine methylation (GO:0034968)

Organism: Drosophila melanogaster
Source: FlyEnrichr library GO Biological Process GeneRIF Predicted zscore
Set type: genes predicted for the term from their co-expression with genes already linked to it

Genes (100):
- Acf (ATP-dependent chromatin assembly factor large subunit)
- ADD1 (ADD domain-containing protein 1)
- ago (archipelago)
- asp (abnormal spindle)
- Bap170 (Brahma associated protein 170kD)
- bin3 (bicoid-interacting protein 3)
- Blm (Bloom syndrome helicase)
- Brca2 (BRCA2, DNA repair associated)
- BRWD3 (BRWD3)
- Capr (Caprin)
- Cenp-C (Centromeric protein-C)
- Chd1 (Chromodomain-helicase-DNA-binding protein 1)
- chif (chiffon)
- CoRest (CoRest)
- Cp190 (Centrosomal protein 190kD)
- Cul1 (Cullin 1)
- CycA (Cyclin A)
- CycE (Cyclin E)
- dco (discs overgrown)
- del (deadlock)
- dom (domino)
- drosha (drosha)
- dup (double parked)
- dx (deltex)
- E(bx) (Enhancer of bithorax)
- E23 (Early gene at 23)
- east (enhanced adult sensory threshold)
- elg1 (enhanced level of genomic instability 1)
- enok (enoki mushroom)
- G9a (G9a)
- Girdin (girdin)
- Gug (Grunge)
- gwl (greatwall)
- Gyc76C (Guanylyl cyclase at 76C)
- H (Hairless)
- hang (hangover)
- hb (hunchback)
- Hmr (Hybrid male rescue)
- hop (hopscotch)
- Jarid2 (Jumonji, AT rich interactive domain 2)
- Kdm5 (Lysine demethylase 5)
- kis (kismet)
- lin (lines)
- lola (longitudinals lacking)
- mask (multiple ankyrin repeats single KH domain)
- mbt (mushroom bodies tiny)
- Mi-2 (Mi-2)
- mnb (minibrain)
- mod(mdg4) (modifier of mdg4)
- msl-1 (male-specific lethal 1)
- Mgtor (Megator)
- mu2 (mutator 2)
- mud (mushroom body defect)
- mus101 (mutagen-sensitive 101)
- nej (nejire)
- nito (spenito)
- Nup153 (Nucleoporin 153kD)
- Nup358 (Nucleoporin 358kD)
- osa (osa)
- otu (ovarian tumor)
- ovo (ovo)
- Pcl (Polycomblike)
- pea (peanuts)
- Polr2A (RNA polymerase II subunit A)
- polybromo (polybromo)
- Ranbp21 (Ranbp21)
- raptor (raptor)
- retn (retained)
- rictor (rapamycin-insensitive companion of Tor)
- rig (rigor mortis)
- rno (rhinoceros)
- Rox8 (Rox8)
- Sas-4 (Spindle assembly abnormal 4)
- Scm (Sex comb on midleg)
- Sec16 (Secretory 16)
- Set8 (SET domain containing 8)
- Sfmbt (Scm-related gene containing four mbt domains)
- skd (skuld)
- slpr (slipper)
- smg (smaug)
- SoYb (Sister of Yb)
- spd-2 (spindle defective 2)
- spn-E (spindle E)
- srl (spargel)
- stwl (stonewall)
- SuUR (Suppressor of Under-Replication)
- Tao (Tao)
- Tl (Toll)
- Tlk (Tousled-like kinase)
- Top1 (Topoisomerase 1)
- Top2 (Topoisomerase 2)
- Topors (Topoisomerase I-interacting protein)
- tor (torso)
- tral (trailer hitch)
- Tsc1 (Tsc1)
- Tudor-SN (Tudor staphylococcal nuclease)
- wisp (wispy)
- woc (without children)
- yem (yemanuclein)
- zld (zelda)
